# PMC9169228-Table2.XLSX-down-regulated DEGs-Ensembl ID

Organism: Homo sapiens
Source: Enrichr library Rummagene signatures
Set type: gene sets mined from supplementary tables of open-access papers
Resource: https://rummagene.com/

Labelled down (116):
ABCA8 ABCA9 ACACB ACKR5 ACTA1 ACTN3 ADAM33 ADCY4 ADH1A ADH1B ADH1C ADHFE1 ALKAL2 AMY1A AMY1B AMY1C AMY2A AMY2B ANGPTL8 AOX1 AQP7 AQP7B AQP7P3 ASPA BCL6
BHMT2 C7 CAPN3 CATSPERH CCN5 CELF6 CES4A CFAP70 CHRD CKM COL4A3 CORO6 CPA1 CPB1 CSAD CSDC2 CTRB1 CTRB2 CTRC CYP17A1 DES DNHD1 DPT ECHDC2 ERICH6B
FAM229A FLG2 GABRR2 GNB3 GPR17 GSTM1 GSTM5 H1-7 HIF3A HPD HSPB6 HSPB7 IL33R INMT JMJD7-PLA2G4B KLHL33 LENG8 LGI4 LY6G5B MASP2 MATCAP1 MMP21 MYBPC3 MYOC NDRG2
NEIL1 NPPA OLAH PDK4 PGA3 PGA4 PGA5 PHYHIP PKHD1L1 PLA2G1B PLA2G4B PLIN1 PLIN4 PLIN5 PNISR PTH1R RASGRP2 RIC3 RIPOR3 RNF112 RNPC3 SCARA5 SCART1 SCN7A SEC31B
SGCA SLC25A27 SLC25A34 SLC6A16 STIMATE SYNE1 SYNPO2 TCF21 TNXA TNXB TRARG1 TSPYL2 UBAP1L VEGFD VIP YJEFN3

Study: PMC9169228
